Organism: Homo sapiens
Source: miEAA, miRPathDB GO Molecular function mature

microRNAs (10):
hsa-miR-125a-5p, hsa-miR-1263, hsa-miR-130b-3p, hsa-miR-138-5p, hsa-miR-155-5p, hsa-miR-18a-5p, hsa-miR-206, hsa-miR-22-3p, hsa-miR-27a-3p, hsa-miR-4278

microRNA set: ligand-activated transcription factor activity
